Disease: wrinkly skin syndrome
Species: Homo sapiens
Database: Rat Genome Database disease ontology annotations
Description: A syndrome characterized by sagging or wrinkly skin, reduced skin elasticity, delayed closure of the fontanel, typically mild developmental delay, and variable other skeletal, neurological and facial features that has material basis in homozygous or compound heterozygous mutation in the ATP6V0A2 gene on chromosome 12q24.31.
Identifier: DOID:0112171
Synonyms: WSS
Parent terms: is a autosomal recessive disease; is a syndrome; is a cutis laxa
Evidence codes: EXP inferred from experiment; IAGP association of genotype and phenotype

Genes annotated directly (1):
- ATP6V0A2 (ATPase H+ transporting V0 subunit a2): EXP from CTD PMID:18157129; IAGP from OMIM; IAGP from ClinVar PMID:18157129; 1 more
